Cenani-Lenz syndactyly syndrome
Drosophila melanogaster, Alliance of Genome Resources disease annotations

A dysostosis characterized by syndactyly, malformation of the forearm and lower limb bones, renal hypoplasia or aplasia and that has material basis in homozygous or compound heterozygous mutation in the LRP4 gene on chromosome 11p11.

Identifier: DOID:0090015
Synonyms: Cenani-Lenz Syndactyly; Cenani syndactylism; CLSS; syndactyly, Cenani-Lenz type; Syndactyly type 7; syndactyly type VII
Parent terms: is a syndactyly; is a dysostosis; is a genetic disease
Evidence codes: IEA electronic annotation

Associated genes (1):
- Lrp4 (LDL receptor related protein 4): implicated via orthology, IEA based on LRP4 (Hsa)
